Disease: hypoglycemia
Species: Drosophila melanogaster
Database: Alliance of Genome Resources disease annotations
Description: A glucose metabolism disease that is characterized by abnormally low levels of blood glucose.
Identifier: DOID:9993
Synonyms: Fasting Hypoglycemia; hypoglycaemia; Postabsorptive Hypoglycemia; Postprandial Hypoglycemia; Reactive Hypoglycemia
Parent terms: is a endocrine pancreas disease; is a glucose metabolism disease
Child terms with annotated genes: adrenocorticotropic hormone deficiency (1); HMG-CoA synthase 2 deficiency (1); carnitine palmitoyltransferase I deficiency (1); leucine-sensitive hypoglycemia of infancy (1); hypoinsulinemic hypoglycemia with hemihypertrophy (1); hyperinsulinemic hypoglycemia (13)
Evidence codes: IEA electronic annotation

Associated genes (18):
- Akt (Akt kinase): implicated via orthology, IEA based on AKT2 (Hsa)
- bb8 (big bubble 8): implicated via orthology, IEA based on GLUD1 (Hsa)
- Cdk7 (Cyclin-dependent kinase 7): implicated via orthology, IEA based on KIN28 (Sce)
- Ctns (Cystinosin): implicated via orthology, IEA based on ERS1 (Sce)
- Cyp18a1 (Cytochrome P450 18a1): implicated via orthology, IEA based on CYP2C9 (Hsa)
- Cyp303a1 (Cytochrome P450 303a1): implicated via orthology, IEA based on CYP2C9 (Hsa)
- Cyp304a1 (Cytochrome P450 304a1): implicated via orthology, IEA based on CYP2C9 (Hsa)
- Cyp305a1 (Cytochrome P450 305a1): implicated via orthology, IEA based on CYP2C9 (Hsa)
- Gbs-76A (Glycogen binding subunit 76A): implicated via orthology, IEA based on PPP1R3A (Hsa)
- Gdh (Glutamate dehydrogenase): implicated via orthology, IEA based on GLUD1 (Hsa)
- Hex-A (Hexokinase A): implicated via orthology, IEA based on GCK (Hsa)
- Hex-C (Hexokinase C): implicated via orthology, IEA based on GCK (Hsa)
- Hex-t1 (Hexokinase testis 1): implicated via orthology, IEA based on GCK (Hsa)
- Hex-t2 (Hexokinase testis 2): implicated via orthology, IEA based on GCK (Hsa)
- Hnf4 (Hepatocyte nuclear factor 4): implicated via orthology, IEA based on HNF4A (Hsa)
- Nmdar2 (NMDA receptor 2): marker via orthology, IEA based on Grin2b (Rno)
- ple (pale): marker via orthology, IEA based on Th (Rno)
- Sur (Sulfonylurea receptor): implicated via orthology, IEA based on Abcc8 (Rno)

Further genes annotated to more specific terms (8):
Hmgs, InR, whd, Rim2, CG8468, CG13907, Irk1, byn
